Organism: Gallus gallus
Source: Gene Ontology annotations
Aspect: molecular function
Evidence codes: IBA biological aspect of ancestor; IEA electronic annotation

Genes annotated directly (1):
- BBOX1: enables, IEA; IBA

GO term: gamma-butyrobetaine dioxygenase activity
Catalysis of the reaction: 2-oxoglutarate + 4-(trimethylammonio)butanoate + O2 = carnitine + CO2 + succinate.
Identifier: GO:0008336
Synonyms: g-butyrobetaine dioxygenase activity; gamma-butyrobetaine,2-oxoglutarate dioxygenase activity
Parent terms: is a 2-oxoglutarate-dependent dioxygenase activity
